# orofacial cleft 10

Organism: Rattus norvegicus
Source: Alliance of Genome Resources disease annotations
Evidence codes: IEA electronic annotation

An orofacial cleft that has material basis in mutation in the SUMO1 gene on chromosome 2q33.

Associated genes (1):
- Sumo1 (small ubiquitin-like modifier 1): implicated via orthology, IEA based on SUMO1 (Hsa)

Identifier: DOID:0080403
Synonyms: nonsyndromic cleft lip with or without cleft palate 10; OFC10
Parent terms: is a orofacial cleft
